TGIF2LY (TGFB induced factor homeobox 2 like Y-linked)
Homo sapiens, ChEA3 tissue library, skin

Content: genes co-expressed with the factor in samples of this tissue

Co-expressed genes (300):
RP11-197B12.1, LL22NC03-24A12.8, TSPY20P, RP11-395E19.4, SSX19P, AC171558.2, RP1-50A13.1, CYP2C56P, RP11-131J4.12, RP11-508N22.11, RARRES2P7, AB019438.66, RP11-72M10.2, MEF2AP1, RP11-1396O13.14, RP11-1137G4.4, RBMY1A3P, OR5M9, IGHV3-37, DEFB117, RBMY2OP, XKRY, RP11-1137G4.5, OR4X7P, OR10G4,
RP11-167P23.2, RP11-405P11.1, VCY, VCY1B, PRAMEF10, ELOCP15, ELOCP8, IGHVII-33-1, RBMY1B, RP11-395B20.2, CXorf51A, DEFB121, RP11-589M2.1, H2AC1, RP11-432M8.1, TGIF2LX, PRSS38, XAGE3, RP1-81D8.4, GTF2IP22, RP11-12D5.6, RARRES2P10, H2BC1, SPATA31D1, RP4-800O15.3,
OR4A16, HSFY5P, IGHVII-46-1, AC103563.3, RPS29P28, MAGEA8, RP11-68I18.2, LUZP4, SSX2, RP11-101E5.2, PIN1P1, RP11-276H19.4, RP11-478H13.4, OR1D4, MAGEB1, VN1R64P, GAPDHP56, HNRNPDLP3, TP53TG3GP, GTF2F2P2, OR4A11P, ELOCP5, DEFB112, UBTFL2, ZYG11AP1,
OR10G8, RP11-496B10.1, DEFB119, COX6CP2, RP11-374I15.1, LA16C-2F2.5, RP1-63P18.2, ELOCP11, ELOCP16, GS1-345D13.1, RP11-5P18.3, IGHVII-43-1D, RP11-536C10.17, RP11-561G1.3, RP6-14C6.3, RBMY3AP, RP11-492L8.1, RP11-548K12.11, RP11-1081L13.5, IGHVII-40-1, PPP1R1AP2, RP11-788A1.1, RP11-63N3.2, LGALS13, DUX4L35,
USP9YP35, LA16C-60G3.5, RP1-207H1.2, PRAMEF22, RPSAP34, CYP3A54P, RP11-510D21.2, CDY19P, RP11-32D4.1, RP4-813F11.3, RP4-562D20.2, KRTAP13-3, RP11-368E13.1, GS1-466O4.3, POTEB2, LL22NC03-84E4.8, RP11-144A16.4, PDLIM1P2, CH17-223I5.10, RP11-541G7.4, KRT19P6, RP5-1168A5.1, MICG, RP11-468N14.8, NMTRS-TGA3-1,
AC010518.3, AC005042.1, AC006499.9, AC008622.1, AC009121.1, AC011380.1, AC012363.1, AC016734.1, AC018902.1, AC022210.1, AC026449.1, AC055866.1, AC063956.1, AC063956.2, AC069499.1, AC073130.2, AC104581.1, AC105009.1, AL138751.1, AL158839.1, AL162426.1, AL356135.1, AP001888.1, CH17-184J24.2, CH17-184J24.3,
CH17-184J24.4, CH17-220P3.1, CH17-220P3.2, CH17-220P3.3, CR759815.1, CR847794.1, CT476828.15, CT476828.7, CT476828.8, GU182339.6, GU182343.5, GU182351.11, GU182354.3, GU182354.5, GU182358.3, IGHD1-1, IGHD1-14, IGHD1-20, IGHD1-26, IGHD1-7, IGHD1OR15-1A, IGHD1OR15-1B, IGHD2-21, IGHD4-11, IGHD4-17,
IGHD4-23, IGHD4-4, IGHD4OR15-4A, IGHD4OR15-4B, IGHD5-12, IGHD5-18, IGHD5-24, IGHD5-5, IGHD5OR15-5A, IGHD5OR15-5B, IGHD6-13, IGHD6-19, IGHD6-25, IGHD6-6, IGHD7-27, IGHV1OR16-2, IGHVIII-22-2, REXO1L10P, RP1-66C13.2, RP11-145M9.2, RP11-147B8.3, RP11-157B13.10, RP11-23E10.5, RP11-324E6.8, RP11-32B5.4,
RP11-483E23.12, RP11-536P16.11, RP6-166C19.17, RP6-166C19.18, RP6-166C19.20, RP6-166C19.23, SPDYE13, TRBD1, TRDD1, TRDD2, TRDD3, USP9YP24, VN1R105P, WI2-1043J20.1, XXBAC-BCX105G6.11, RP11-395E19.5, RP11-1437A8.2, REXO1L9P, CTD-2057D4.2, RP11-76H14.5, RP4-655C5.7, IGHVII-67-1, RP11-529J17.5, USP9YP16, TRIM60P10Y,
IGHVIII-26-1, RP11-586K12.5, IGHD3OR15-3A, IGHD3OR15-3B, AL049872.1, ELOCP12, ELOCP6, RP11-413N13.1, CTD-3216D2.4, DNAJC19P2, AC008641.1, GU182352.6, RP11-552J9.11, NUP210P2, ELOCP10, ELOCP34, IGHVIII-67-3, AC006445.1, RP11-373F14.1, USP9YP33, AC010518.2, RAB9AP5, RP11-726G23.8, GU182338.2, TSPY16P,
RP1-81D8.6, IGHVIII-67-2, SLC25A1P2, RP11-598G2.1, RP11-5K16.3, IGHV8-51-1, LL22NC03-102D1.16, UBDP1, GNG5P1, IGLVI-42, RP11-27G13.5, GU182353.5, RP11-536C10.22, KRT18P53, RPL34P29, RP11-147B8.2, RP11-144A16.5, IGHVIII-25-1, TSPY23P, IGLVVII-41-1, IGLV3-31, RP1-37N7.7, XXBAC-B33L19.10, AC017019.1, RP11-373F14.2,
GU182343.7, AC098784.1, AC137675.1, AC126407.1, WI2-2221J1.1, AC010154.2, AC007967.2, AL135842.1, RP11-856M7.7, AC010141.8, TSPY24P, RP11-275N1.3, AC103563.2, OR11H2, RP11-192I24.1, IGHVII-65-1, AC009892.2, IGHVIII-5-1, RP11-100N3.2, CTC-281M20.3, AC137527.2, RP11-586K12.7, RPS28P1, RP11-507A3.1, IGHVII-62-1
